Organism: Homo sapiens
Source: HGNC gene groups

Members (2):
- LCOR (ligand dependent nuclear receptor corepressor)
- LCORL (ligand dependent nuclear receptor corepressor like)

Gene group: Helix-turn-helix motif Psq family
Helix-turn-helix motif of pipsqueak (HTH-Psq) proteins are a family of transcription factors derived from a pogo-type transposase, known as the pipsqueak transposase. References: PMID:36960413.
Identifier: HGNC group 3466
Parent terms: subgroup of DNA transposon derived genes
